intracellularly ATP-gated chloride channel activity
Xenopus tropicalis, Gene Ontology annotations

Enables passage of a chloride ion through a transmembrane channel that opens when ATP is bound by the channel complex or one of its constituent parts on the intracellular side of the plasma membrane.

Identifier: GO:0005260
Synonyms: CFTR
Parent terms: is a chloride channel activity; is a ligand-gated monoatomic anion channel activity; is a intracellularly ATP-gated ion channel activity; is a polypeptide conformation or assembly isomerase activity
Aspect: molecular function
Evidence codes: IBA biological aspect of ancestor; IEA electronic annotation

Genes annotated directly (1):
- cftr (cystic fibrosis transmembrane conductance regulator): enables, IEA; IBA
